nematode male tail mating organ morphogenesis
Caenorhabditis elegans, Gene Ontology annotations

The process in which the anatomical structures of the nematode male tail mating organ are generated and organized. The male tail is a sensory organ required for mating and, in C. elegans, consists of ray sensilla, an acellular cuticular fan, a sensory hook, and protracting, copulatory spicules.

Identifier: GO:0090597
Parent terms: is a male genitalia morphogenesis; is a sensory organ morphogenesis
Aspect: biological process
Evidence codes: IGI genetic interaction; IMP mutant phenotype

Genes annotated directly (25):
- eff-1 (Protein kinase domain-containing protein): involved in, IMP PMID:11879640
- grd-1 (Ground-like domain-containing protein): acts upstream of or within, IMP PMID:16204193
- grd-2 (Ground-like domain-containing protein): acts upstream of or within, IMP PMID:16204193
- grd-8 (Ground-like domain-containing protein): acts upstream of or within, IMP PMID:16204193
- grd-9 (Ground-like domain-containing protein): acts upstream of or within, IMP PMID:16204193
- hpl-2 (Chromobox protein homolog hpl-2): involved in, IGI with his-24 PMID:23028351
- mab-20 (Semaphorin-2A): involved in, IMP PMID:11959816; IMP PMID:1782863
- mab-21 (Protein male abnormal 21): involved in, IMP PMID:1782863
- mab-5 (Homeobox protein mab-5): acts upstream of, IGI with hlh-2 PMID:11076762; IMP PMID:11076762; IMP PMID:8625851
- pdi-3 (Protein disulfide-isomerase): involved in, IGI with dpy-18 PMID:12424233
- plx-1 (Sema domain-containing protein): involved in, IMP PMID:11959816; IMP PMID:21952218
- ptr-1 (SSD domain-containing protein): acts upstream of or within, IMP PMID:16204193
- ptr-18 (Patched-related protein 18): acts upstream of or within, IMP PMID:16204193
- ptr-2 (SSD domain-containing protein): acts upstream of or within, IMP PMID:16204193
- ptr-20 (SSD domain-containing protein): acts upstream of or within, IMP PMID:16204193
- ptr-23 (SSD domain-containing protein): acts upstream of or within, IMP PMID:16204193
- ptr-4 (SSD domain-containing protein): acts upstream of or within, IMP PMID:16204193
- qua-1 (Protein qua-1): acts upstream of or within, IMP PMID:16204193
- sin-3 (Paired amphipathic helix protein sin-3): involved in, IGI with mab-21 PMID:17506990; IMP PMID:17506990
- sma-2 (Dwarfin sma-2;MH2 domain-containing protein): involved in, IMP PMID:1782863
- sma-3 (Dwarfin sma-3): involved in, IMP PMID:1782863
- smp-1 (Sema domain-containing protein;Semaphorin-1A): involved in, IGI with smp-2 PMID:11959816; IMP PMID:11959816; IGI with smp-2 PMID:21952218
- smp-2 (Sema domain-containing protein): involved in, IGI with smp-1 PMID:11959816; IMP PMID:11959816; IGI with smp-1 PMID:21952218
- wrt-1 (Warthog protein 1 N-product): acts upstream of or within, IMP PMID:16204193
- wrt-4 (Warthog protein 4 N-product): acts upstream of or within, IMP PMID:16204193
